Relations of Homo sapiens IZUMO1 in MSigDB transcription factor motif sets, through Pathway Commons

IZUMO1 has its expression controlled by ATF3; HSF1; HSF2; LEF1; POU3F1.